# peptidyl-proline hydroxylation to 4-hydroxy-L-proline

Organism: Bos taurus
Source: Gene Ontology annotations
Aspect: biological process
Evidence codes: ISS sequence or structural similarity

The modification of peptidyl-proline to form 4-hydroxy-L-proline; catalyzed by procollagen-proline,2-oxoglutarate-4-dioxygenase.

Genes annotated directly (1):
- P4HB (prolyl 4-hydroxylase subunit beta): involved in, ISS

Identifier: GO:0018401
Parent terms: is a modified amino acid metabolic process; is a peptidyl-proline hydroxylation; is a non-proteinogenic amino acid metabolic process
